WP_RAC1_PAK1_P38_MMP2_PATHWAY
Homo sapiens, MSigDB 2026.2.Hs, WikiPathways

RAC1 PAK1 p38 MMP2 pathway

Exact source: WP3303

Members (68):
AKT1, ANGPT1, ANGPT2, ANGPT4, ANGPTL1, BAD, BAX, BIRC5, CASP7, CASP9, CHUK, CRK, CTNNB1, DOK2, EGFR, EIF4EBP1, ERBB2, FN1, FOXO1, GRB14, GRB2, GRB7, HRAS, IKBKB, IKBKG,
ITGB1, KRAS, MAPK1, MAPK11, MAPK12, MAPK13, MAPK14, MAPK3, MAPK8, MAPK9, MMP2, MSH2, MYC, NCK1, NFKB1, NFKBIA, NOS1, NOS2, NRAS, PAK1, PIK3CA, PIK3R1, PTK2, PTPN11, PXN,
RAC1, RAD51, RASA1, RELA, RS1, SOS1, SRC, STAT3, STAT5A, STAT5B, STMN1, TEK, TIE1, TNIP1, TNIP2, TNIP3, TP53, YAP1
